GO term: histone acetyltransferase activity
Species: Xenopus tropicalis
Database: Gene Ontology annotations
Description: Catalysis of the reaction: L-lysyl-[histone] + acetyl-CoA = N6-acetyl-L-lysyl-[histone] + CoA + H+.
Identifier: GO:0004402
Synonyms: histone acetylase activity; histone lysine acetyltransferase activity
Parent terms: is a protein-lysine-acetyltransferase activity; is a histone modifying activity
Child terms with annotated genes: histone H3 acetyltransferase activity (5); histone H4 acetyltransferase activity (9); histone H2A acetyltransferase activity (2)
Aspect: molecular function
Evidence codes: IBA biological aspect of ancestor; IEA electronic annotation

Genes annotated directly (3):
- naa60 (N(alpha)-acetyltransferase 60, NatF catalytic subunit): enables, IBA
- crebbp (CREB binding protein): enables, IEA; IBA
- ep300 (E1A binding protein p300): enables, IEA; IBA

Genes annotated directly: enables, IEA (9):
gtf3c4, hat1, kat2a, kat2b, kat5, kat6a, kat7, kat8, taf1

Further genes annotated to more specific terms (4):
- ing3 (inhibitor of growth family member 3)
- meaf6 (MYST/Esa1-associated factor 6)
- naa40 (N(alpha)-acetyltransferase 40, NatD catalytic subunit)
- naa50 (N(alpha)-acetyltransferase 50, NatE catalytic subunit)
